increased leydig cell tumor incidence
Mus musculus (genes given as human orthologs), Harmonizome dataset MPO Gene-Phenotype Associations

greater than the expected number of rare testicular tumors of the male gonadal interstitium, occurring in a specific population in a given time period; Leydig cell tumors are frequently hormonally active, leading to feminizing or virilizing syndromes; Leydig cell tumors comprise 1-3% of all testicular neoplasms, can be pure or mixed with other sex cord-stromal or germ cell tumors, and are usually benign, although malignant variants also occur (Mammalian Phenotype Ontology, MP_0009592)

Link: http://www.informatics.jax.org/searches/Phat.cgi?id=MP:0009592
Set type: phenotype
Association: gene-phenotype associations from phenotyping studies of knockout mice
Measurement: association by various assays depending on phenotype

Genes (3):
- CDKN1A (cyclin dependent kinase inhibitor 1A)
- MEN1 (menin 1)
- NBN (nibrin)
